# chr6 58044174 58064370

Organism: Sus scrofa
Source: miEAA, miRBase Cluster precursor

microRNAs (2):
ssc-mir-200b, ssc-mir-429
